Organism: Mus musculus
Source: miEAA, GO Annotations indirect mature

microRNAs (18):
- mmu-miR-136-5p
- mmu-miR-144-3p
- mmu-miR-149-5p
- mmu-miR-16-1-3p
- mmu-miR-338-5p
- mmu-miR-340-5p
- mmu-miR-362-5p
- mmu-miR-466f-3p
- mmu-miR-466l-3p
- mmu-miR-466q
- mmu-miR-467f
- mmu-miR-503-3p
- mmu-miR-541-5p
- mmu-miR-669c-3p
- mmu-miR-672-3p
- mmu-miR-694
- mmu-miR-7212-3p
- mmu-miR-8118

microRNA set: AV node cell to bundle of His cell communication (GO:0086067)
